Organism: Mus musculus
Source: miEAA, GO Annotations indirect mature

microRNAs (78):
mmu-let-7b-5p, mmu-miR-101a-3p, mmu-miR-101b-3p, mmu-miR-10a-5p, mmu-miR-10b-5p, mmu-miR-1187, mmu-miR-1188-5p, mmu-miR-1192, mmu-miR-1194, mmu-miR-1195, mmu-miR-1198-5p, mmu-miR-1224-5p, mmu-miR-124-3p, mmu-miR-129-5p, mmu-miR-136-5p, mmu-miR-144-3p, mmu-miR-149-5p, mmu-miR-15a-5p, mmu-miR-17-5p, mmu-miR-181a-5p, mmu-miR-186-5p, mmu-miR-1906, mmu-miR-1969, mmu-miR-223-3p, mmu-miR-24-3p,
mmu-miR-26a-5p, mmu-miR-290a-5p, mmu-miR-292a-5p, mmu-miR-298-5p, mmu-miR-301b-3p, mmu-miR-3065-5p, mmu-miR-3082-5p, mmu-miR-3088-3p, mmu-miR-3089-5p, mmu-miR-30a-5p, mmu-miR-30c-5p, mmu-miR-3106-5p, mmu-miR-329-3p, mmu-miR-33-3p, mmu-miR-33-5p, mmu-miR-335-3p, mmu-miR-339-5p, mmu-miR-340-5p, mmu-miR-344d-3p, mmu-miR-344e-3p, mmu-miR-34b-5p, mmu-miR-362-3p, mmu-miR-377-3p, mmu-miR-410-3p, mmu-miR-425-5p,
mmu-miR-433-3p, mmu-miR-466a-5p, mmu-miR-466d-5p, mmu-miR-466e-5p, mmu-miR-466f-3p, mmu-miR-466i-3p, mmu-miR-466i-5p, mmu-miR-466k, mmu-miR-466l-5p, mmu-miR-466p-5p, mmu-miR-467f, mmu-miR-494-3p, mmu-miR-495-3p, mmu-miR-503-5p, mmu-miR-5101, mmu-miR-511-3p, mmu-miR-5110, mmu-miR-5135, mmu-miR-546, mmu-miR-665-3p, mmu-miR-667-3p, mmu-miR-669f-3p, mmu-miR-709, mmu-miR-758-3p, mmu-miR-7b-5p,
mmu-miR-802-5p, mmu-miR-804, mmu-miR-9-5p

microRNA set: intracellular vesicle (GO:0097708)
